Organism: Mus musculus
Source: MSigDB 2026.2.Mm, GO biological process

Members (901):
4930438A08Rik, 6030468B19Rik, Abcc1, Abl1, Abl2, Actb, Actl6a, Actl6b, Ada, Adam10, Adam17, Adam8, Adgrg3, Adk, Adora2a, Adrm1, Ager, Ahr, Aicda, Aif1, Aire, Akirin2, Alkbh5, Ambra1, Anxa1,
Ap1g1, Ap3b1, Ap3d1, Apbb1ip, Apc, Aplf, Aqp8, Arg1, Arg2, Arid1a, Arid2, Armc5, Ascl2, Atad5, Atf2, Atg5, Atm, Atp11c, Atp7a, Axl, Azi2, B2m, Bad, Bag6, Bak1,
Bank1, Batf, Bax, Bcl10, Bcl11a, Bcl11b, Bcl2, Bcl2a1d, Bcl3, Bcl6, Blm, Bloc1s3, Bloc1s6, Bmi1, Bmp4, Braf, Brd2, Brd4, Brd7, Btk, Btla, Btn2a2, Btnl1, Btnl2, Btnl6,
C3, Card11, Carmil2, Casp3, Cav1, Cbfb, Cbl, Cblb, Ccdc88b, Ccl19, Ccl2, Ccl21a, Ccl21b, Ccl5, Ccnd3, Ccr2, Ccr6, Ccr7, Ccr9, Cd151, Cd160, Cd180, Cd19, Cd1d1, Cd2,
Cd209a, Cd209c, Cd209e, Cd22, Cd244a, Cd24a, Cd27, Cd274, Cd276, Cd28, Cd2ap, Cd300a, Cd320, Cd38, Cd3d, Cd3e, Cd3g, Cd4, Cd40, Cd40lg, Cd44, Cd46, Cd47, Cd48, Cd5,
Cd55, Cd55b, Cd59a, Cd59b, Cd6, Cd69, Cd70, Cd74, Cd79a, Cd79b, Cd80, Cd81, Cd83, Cd84, Cd86, Cd8a, Cdh17, Cdh26, Cdk6, Cdkn1a, Cdkn2a, Cdr2, Ceacam1, Ceacam15, Ceacam23,
Ceacam3, Ceacam5, Cebpb, Cebpg, Cfb, Cgas, Chd7, Chrna4, Chrna7, Chrnb2, Clcf1, Clec12a, Clec2d, Clec2e, Clec2f, Clec2g, Clec2h, Clec2i, Clec4a1, Clec4a2, Clec4a3, Clec4a4, Clec4d, Clec4e, Clec4f,
Clec4g, Clec7a, Clnk, Clptm1, Cmtm7, Coro1a, Cr2, Cracr2a, Crip3, Crtam, Csf1r, Csk, Ctla2a, Ctla4, Ctnnb1, Ctps1, Ctsg, Ctsl, Cul4a, Cxadr, Cxcl12, Cxcr4, Cxcr5, Cyld, Cyp26b1,
Cyrib, Dapl1, Dcaf1, Dcaf12, Dcaf15, Dclre1c, Ddost, Ddrgk1, Dhps, Dicer1, Dlg1, Dlg5, Dll1, Dll4, Dnaja3, Dnajb9, Dock10, Dock11, Dock2, Dock8, Dpp4, Drosha, Dtx1, Dusp10, Dusp22,
Dusp3, Duxbl1, Ebi3, Efnb1, Efnb2, Efnb3, Egr1, Egr3, Eif2ak4, Elf4, Emp2, Enpp1, Entpd7, Eomes, Ep300, Ephb1, Ephb2, Ephb4, Ephb6, Epo, Erbb2, Ercc1, Exo1, Exosc3, Exosc6,
Ezh2, F2rl1, Fadd, Fanca, Fancd2, Fas, Fbxo38, Fbxo7, Fcer1g, Fcgr2b, Fcgr4, Fcho1, Fgf10, Fgl1, Fgl2, Fgr, Fkbp1a, Fkbp1b, Flot2, Flt3, Flt3l, Fnip1, Fosl2, Foxj1, Foxn1,
Foxo3, Foxp1, Foxp3, Fut7, Fyn, Fzd5, Fzd7, Fzd8, Fzd9, Gadd45g, Gal, Gapt, Gas6, Gata3, Gba1, Gimap1, Gimap3, Gimap5, Git1, Gja1, Gli3, Glmn, Gm11690, Gm13271, Gm13275,
Gm13276, Gm13283, Gm42742, Gnrh1, Gon4l, Gpam, Gpnmb, Gpr18, Gpr183, Gpr65, Gpr89, Gps2, Grb2, Gsn, H2-Aa, H2-Ab1, H2-DMa, H2-DMb1, H2-DMb2, H2-Ea, H2-Eb1, H2-M3, H2-Oa, H2-Ob, Havcr2,
Hdac5, Hdac7, Hdac9, Hectd1, Hells, Hes1, Hfe, Hhex, Hlx, Hmces, Hmga1, Hmgb1, Hmgb3, Hprt1, Hps1, Hs1bp3, Hsh2d, Hsp90aa1, Hspb1, Hspd1, Hsph1, Icam1, Icos, Icosl, Id2,
Ido1, Ifitm2, Ifitm3, Ifna1, Ifna11, Ifna12, Ifna13, Ifna14, Ifna15, Ifna16, Ifna2, Ifna4, Ifna5, Ifna6, Ifna7, Ifna9, Ifnab, Ifnar1, Ifnb1, Ifne, Ifng, Ifnk, Igf1, Igf2, Igfbp2,
Ighd, Ighe, Ighg1, Ighm, Igkc, Igkj5, Igtp, Ihh, Ikzf1, Ikzf3, Il10, Il11ra1, Il12a, Il12b, Il12rb1, Il12rb2, Il13, Il15, Il15ra, Il18, Il18r1, Il1a, Il1b, Il1rl2, Il2,
Il20rb, Il21, Il23a, Il23r, Il27, Il27ra, Il2ra, Il2rg, Il36b, Il4, Il4i1, Il4ra, Il5, Il6, Il6ra, Il6st, Il7, Il7r, Il9, Il9r, Ildr2, Impdh1, Impdh2, Inpp5d, Ins1,
Ins2, Irf1, Irf2bp2, Irf4, Irf8, Irf9, Irgm1, Irs2, Itch, Itfg2, Itgad, Itgal, Itgam, Itgav, Itgb2, Itk, Itm2a, Itpkb, Itpripl1, Jag2, Jak2, Jak3, Jaml, Jmjd1c, Jmjd6,
Kat2a, Kat5, Kat7, Kcnk18, Kctd9, Kdelr1, Kit, Klhl22, Klhl25, Klrb1c, Klrd1, Klre1, Klrk1, Kmt2a, Kmt5b, Kmt5c, Lag3, Lamp1, Lao1, Laptm5, Lat, Lat2, Lax1, Lck, Lcp1,
Lef1, Lep, Lepr, Lfng, Lgals1, Lgals3, Lgals8, Lgals9, Lig4, Lilrb4a, Lipa, Lmbr1l, Lmo1, Loxl3, Lrrc32, Lrrc8a, Lst1, Ly6d, Ly9, Lyl1, Lyn, Lyst, Mad1l1, Mad2l2, Mafb,
Malt1, Mapk3, Mapk8ip1, Marchf7, Mdk, Mef2c, Men1, Mertk, Mettl3, Mfng, Mif, Mink1, Mir150, Mir17, Mir18, Mir181b-1, Mir181b-2, Mir19a, Mir19b-1, Mir20a, Mir301, Mir326, Mir92-1, Mlh1, Mmp14,
Mpl, Mpzl2, Mr1, Ms4a1, Msh2, Msh6, Msn, Mtor, Muc19, Myb, Myc, Myd88, Myh9, Mzb1, Nbn, Ncaph, Ncaph2, Nck1, Nck2, Nckap1l, Ncor1, Ncstn, Ndfip1, Nedd4, Nedd9,
Nfam1, Nfatc1, Nfatc2, Nfatc3, Nfil3, Nfkbid, Nfkbiz, Nhej1, Nkap, Nkg7, Nkx2-3, Nlrc3, Nlrp3, Noc4l, Nod2, Notch2, Nr5a2, Nrarp, Nsd2, Ntrk1, Onecut1, Opa1, Otud5, P2rx7, Pag1,
Parp3, Patz1, Pawr, Pax1, Paxip1, Pbrm1, Pbx1, Pcid2, Pck1, Pcyt1a, Pdcd1, Pdcd1lg2, Pdcd5, Pde5a, Pdp2, Pecam1, Peli1, Pf4, Pfdn1, Pglyrp1, Pglyrp2, Pglyrp3, Pglyrp4, Phb1, Phb2,
Phf10, Phf14, Pibf1, Pik3cd, Pik3r1, Pik3r6, Pkn1, Pknox1, Pla2g2d, Pla2g2f, Pla2g5, Plcg2, Plcl2, Plxna1, Pms2, Pnp, Polm, Pou1f1, Pou2af1, Pou2f2, Ppp2r3c, Ppp3ca, Ppp3cb, Prdm1, Prdm16,
Prdx1, Prdx2, Prelid1, Prex1, Prf1, Prkaa1, Prkar1a, Prkcb, Prkcd, Prkcq, Prkcz, Prkdc, Prlr, Prnp, Prr7, Psap, Psen1, Psen2, Psmb10, Psmb11, Ptcra, Ptger4, Ptk2b, Ptpn11, Ptpn2,
Ptpn22, Ptpn6, Ptprc, Ptprj, Pura, Pycard, Rab27a, Rab29, Rabl3, Rac2, Rag1, Rag2, Rara, Rasal3, Rasgrp1, Rbpj, Rbx1, Rc3h1, Rc3h2, Relb, Rhbdd3, Rhoa, Rhoh, Rif1, Ripk2,
Ripk3, Ripor2, Rnf168, Rnf41, Rnf8, Rora, Rorc, Rpl22, Rps3, Rps6, Rsad2, Runx1, Runx2, Runx3, Samsn1, Sanbr, Sart1, Sash3, Satb1, Scart1, Scart2, Scgb1a1, Scrib, Sdc4, Selenok,
Sema4a, Sema6d, Sfrp1, Sftpd, Sh2b3, Sh2d1a, Sh2d1b2, Sh2d2a, Sh3kbp1, Sh3rf1, Shb, Shh, Shld1, Shld2, Shld3, Siglecg, Sirpa, Sirpb1a, Sirpb1b, Sit1, Skint1, Skint2, Skint3, Skint5, Skint6,
Skint7, Skint8, Sla2, Slamf1, Slamf6, Slamf7, Slamf8, Slamf9, Slc11a1, Slc15a4, Slc25a5, Slc39a10, Slc39a6, Slc39a7, Slc46a2, Slc4a1, Slc4a2, Slc7a1, Slfn1, Slfn2, Smad3, Smad7, Smarca2, Smarca4, Smarcb1,
Smarcc1, Smarcc2, Smarcd1, Smarcd2, Smarcd3, Smarce1, Smc2, Smc4, Snap23, Socs1, Socs5, Socs6, Sos1, Sos2, Sox11, Sox12, Sox13, Sox4, Sp3, Spag6l, Spi1, Spib, Spn, Spta1, Srf,
St3gal1, Stat3, Stat4, Stat5a, Stat5b, Stat6, Stk11, Stoml2, Stx11, Stxbp2, Supt6, Swap70, Syk, Syvn1, Tac1, Tacr1, Taok3, Tarm1, Tbc1d10c, Tbk1, Tbx21, Tcf3, Tcf7, Tcirg1, Tespa1,
Tfrc, Tgfb1, Tgfbr2, Themis, Themis2, Thy1, Ticam1, Tigit, Tirap, Tlr4, Tlr9, Tmem131l, Tmem98, Tnfaip3, Tnfaip8l2, Tnfrsf13b, Tnfrsf13c, Tnfrsf14, Tnfrsf1b, Tnfrsf21, Tnfrsf4, Tnfsf11, Tnfsf13, Tnfsf13b, Tnfsf14,
Tnfsf18, Tnfsf4, Tnfsf8, Tnfsf9, Tnip2, Top2b, Tox, Tpd52, Traf2, Traf3ip2, Traf6, Traj18, Trem2, Treml2, Trex1, Trp53, Trp53bp1, Tsc1, Tshr, Tusc2, Twsg1, Txk, Txlna, Tyk2, Tyro3,
Tyrobp, Ufl1, Ulbp1, Unc13d, Ung, Usp44, Usp5, Vamp8, Vav1, Vav3, Vcam1, Vnn1, Vpreb1a, Vpreb1b, Vsig4, Vsir, Vtcn1, Was, Washc1, Wdfy4, Wnt1, Wnt3a, Wnt4, Wwp1, Xbp1,
Xcl1, Xrcc4, Xrcc6, Ywhag, Yy1, Zap70, Zbtb1, Zbtb32, Zbtb46, Zbtb7a, Zbtb7b, Zc3h12a, Zc3h12d, Zc3h8, Zeb1, Zfp131, Zfp335, Zfp35, Zfp36l1, Zfp36l2, Zfp608, Zfp609, Zfp683, Zmiz1, Znhit1,
Zp3

Set: GOBP_LYMPHOCYTE_ACTIVATION
lymphocyte activation
Exact source: GO:0046649
